Organism: Mus musculus
Source: MSigDB 2026.2.Mm, Mammalian Phenotype Ontology

Members (22):
- C2cd3 (C2 calcium-dependent domain containing 3)
- Ccp110 (centriolar coiled coil protein 110)
- Cdk20 (cyclin dependent kinase 20)
- Chmp5 (charged multivesicular body protein 5)
- Fkbp8 (FK506 binding protein 8)
- Furin (furin, paired basic amino acid cleaving enzyme)
- G3bp1 (G3BP stress granule assembly factor 1)
- Gata4 (GATA binding protein 4)
- Gpr161 (G protein-coupled receptor 161)
- Grhl3 (grainyhead like transcription factor 3)
- Intu (inturned planar cell polarity protein)
- Lmbrd1 (LMBR1 domain containing 1)
- Nf2 (neurofibromin 2)
- Ovol2 (ovo like zinc finger 2)
- Pbx1 (pre B cell leukemia homeobox 1)
- Shh (sonic hedgehog signaling molecule)
- Sufu (SUFU negative regulator of hedgehog signaling)
- Tfap2a (transcription factor AP-2, alpha)
- Tfap2c (transcription factor AP-2, gamma)
- Tmem67 (transmembrane protein 67)
- Usp8 (ubiquitin specific peptidase 8)
- Yap1 (yes-associated protein 1)

Gene list: MP_ABNORMAL_DORSAL_VENTRAL_AXIS_PATTERNING
anomaly in the development or formation of the axis that runs from the front to the back surface of the body
Exact source: MP:0001704
